GO term: guanylate cyclase regulator activity
Species: Gallus gallus
Database: Gene Ontology annotations
Description: Modulates the activity of guanylate cyclase.
Identifier: GO:0030249
Parent terms: is a cyclase regulator activity
Child terms with annotated genes: guanylate cyclase activator activity (5); guanylate cyclase inhibitor activity (1)
Aspect: molecular function
Evidence codes: IEA electronic annotation; ISS sequence or structural similarity

Genes annotated directly (2):
- GUCA1A (guanylate cyclase activator 1A): enables, ISS; IEA
- GUCA1C (guanylate cyclase activator 1C): enables, IEA

Further genes annotated to more specific terms (4):
GUCA1B NHERF4 GUCA2B NCS1
